GO term: mitochondrial DNA-directed RNA polymerase complex
Species: Schizosaccharomyces pombe
Database: Gene Ontology annotations
Description: A DNA-directed RNA polymerase complex located in the mitochondrion. Mitochondrial RNA polymerase is composed of two subunits, a catalytic core, which resembles the enzymes from bacteriophage T7 and T3, and a specificity factor required for promoter recognition, which is similar to members of the eubacterial sigma factor family. In S. cerevisiae, these are encoded by the nuclear genes RPO41 and MTF1 and the specificity factor, required for promoter recognition and initiation, is not present in the elongating form.
Identifier: GO:0034245
Synonyms: mitochondrial RNA polymerase holoenzyme complex
Parent terms: is a DNA-directed RNA polymerase complex; is a mitochondrial protein-containing complex
Aspect: cellular component
Evidence codes: IBA biological aspect of ancestor; IDA direct assay; IEA electronic annotation

Genes annotated directly (2):
- rpo41 (RNA polymerase Rpo41): part of, IDA PMID:21357609; IBA; IEA
- mtf1 (RNA polymerase-specificity factor Mtf1): part of, IDA PMID:21357609; IBA
